LHX3 (Homo sapiens): relations recorded in MSigDB transcription factor motif sets

LHX3 controls expression of ADAM11; ADAMTS10; ADAMTS17; ADD3; ADRB2; ALDH1A1; ALKBH5; ANGPT1; APPL2; ARHGAP44; ARHGEF10L; ARID3B; ATXN7L1; BACE2; BARHL1; BAZ1A; BHLHE41; BLMH; BMAL1; BNC2; C1orf122; C1orf87; CADM1; CALN1; CASZ1.
LHX3 controls expression of CD36; CDH10; CDKL5; CDYL; CELF2; CFB; CGA; CHN2; CHST8; CLK2; CLRN1; CNBD1; COL12A1; COL4A3; COL4A4; COLEC10; CPA5; CXCL13; CYLD; DACH1; DCT; DCX; DDX6; DHX38; DIXDC1.
LHX3 controls expression of DLC1; DLL4; DMD; DMRTA1; DPH1; DSG1; DSPP; EBF2; EDA; EDC4; ELF4; ELMO1; ELP4; EN1; EPB41L5; ETNK1; FAM169BP; FAM193B; FBLN2; FEV; FGF19; FIGN; FIP1L1; FKBP5; FLOT1.
LHX3 controls expression of FZD10; FZD7; GABRG1; GNA13; GNAO1; GNB3; GPR22; GRM5; GRPR; GSC; GSE1; GTPBP1; H2AZ1; H3-3B; HAS2; HERPUD2; HESX1; HHIP; HOXA2; HOXC12; HOXC4; HOXC6; HOXD9; HRK; ID3.
LHX3 controls expression of IER3; IMMP1L; INPPL1; IRX4; IRX5; IRX6; ITGA8; ITPR3; JDP2; JHY; JPH3; JUNB; KALRN; KAT6B; KCNH5; KCNK2; KCNMA1; KCNN3; KCNS1; KCTD15; KLF14; KLF7; KLHL5; KRT23; KRT32.
LHX3 controls expression of KTN1; LBX1; LDB2; LEMD1; LINC00311; LINC00314; LMO3; LMO4; LMX1A; LRFN5; LRP2; LRRC15; LRRC4; LRRTM1; LUC7L3; LYG2; LYSMD2; MAB21L1; MAP1B; MARCKS; MBNL1; MED12L; MLLT10; MMP27; MS4A1.
LHX3 controls expression of MSX2; MTSS1; MYF6; MYL1; MYT1; NABP2; NDST4; NEBL; NEO1; NEUROD6; NFYA; NKX6-1; NLGN2; NONO; NOTCH2; NOTCH2NLA; NOVA1; NPR3; NPVF; NR2E3; NREP; NRL; NRP1; OARD1; OFCC1.
LHX3 controls expression of OLFM4; OPRM1; OSBPL8; OSR2; OTX2; PACSIN3; PART1; PAX3; PCDH10; PCNT; PCNX1; PCSK2; PDZRN4; PECR; PHOX2B; PIK3CA; PIK3R3; PITPNC1; PITX2; PPM1E; PPP1R1B; PPP2R2B; PRDM1; PRDM8; PRKAB1.
LHX3 controls expression of PRKAR2A; PRKG1; PRL; PROK2; PRR34; PRRX1; PTH1R; PTPRO; PURA; PXYLP1; RAB22A; RAPGEFL1; RARB; RASL10B; RAX; RBFOX1; RGS12; RGS8; RHOBTB3; ROBO1; RORA; RORB; RPA2; RREB1; RTCB.
LHX3 controls expression of RTN4RL1; RUNX1T1; SALL3; SCRT2; SDF2; SEMA3A; SEMA3C; SEMA5B; SEMA6A; SERTAD4; SEZ6L; SH3BGRL2; SHOX2; SIX1; SLC24A2; SLC24A4; SLC37A4; SLC6A5; SLITRK2; SMAD6; SNTG1; SOBP; SOHLH2; SP6; SP8.
LHX3 controls expression of SRPK2; SRSF7; SSBP3; SSPN; ST8SIA3; STAC2; STX7; SUCLG2; SULF1; SULF2; SUPT6H; SYTL5; TAAR5; TAC1; TAF2; TAFA1; TAL1; TBC1D20; TBR1; TBX19; TBX6; TECTA; TFAP2A; TFAP2D; TFDP2.
LHX3 controls expression of TLE4; TMEM178A; TMEM179; TMEM255A; TMIGD1; TNFSF13B; TNRC6A; TOB1; TP63; TRIM24; TRPM8; TSHZ3; TXNL4B; TYR; UBR3; UCN2; UNC50; UNC5B; UTS2B; VAMP8; VIL1; WDR49; WNT7A; WNT8B; WNT9A.
LHX3 controls expression of XYLT2; YRDC; ZBTB18; ZBTB20; ZEB2; ZNF423; ZRSR2.
LHX3 has its expression controlled by FOXI1; HSF1; MYOD1; REPIN1; REST; SP1.